Gene list: Respirasome
Species: Homo sapiens
Database: Harmonizome dataset COMPARTMENTS Curated Protein Localization Evidence Scores 2025
Link: http://amigo.geneontology.org/amigo/term/GO:0070469
Set type: cellular component
Association: protein-cellular component associations by integrating evidence from manual literature curation
Measurement: association by literature curation

Genes (65):
NDUFB10, NDUFS2, NDUFS1, UQCRC2, UQCRFS1, NDUFA9, NDUFA8, NDUFA1, NDUFA3, NDUFA2, NDUFA5, COXFA4, NDUFS3, NDUFS4, NDUFS5, NDUFB11, NDUFV1, NDUFV3, NDUFAB1, NDUFC2, NDUFC1, NDUFA10, COX7C, NDUFS8, NDUFS7,
NDUFS6, NDUFA7, NDUFA6, NDUFB8, SDHD, SDHB, SDHC, SDHA, NDUFB9, NDUFA13, NDUFA12, NDUFA11, NDUFB7, COX5A, NDUFV2, NDUFB1, NDUFB2, NDUFB3, NDUFB4, NDUFB6, NDUFB5, BCS1L, COX4I1, COX7B2, COX6A1,
COX6A2, WDR93, COX8A, COX8C, COX4I2, NDUFC2-KCTD14, UQCRHL, UQCR10, COX6B1, COXFA4L2, UQCRQ, UQCRH, UQCRB, CCNI, COX7B
